Organism: Gallus gallus
Source: miEAA, miRBase Cluster precursor

microRNAs (3):
gga-mir-1656 gga-mir-1552 gga-mir-6543

microRNA set: chr1 133654035 133686616
